Disease: autosomal recessive spinocerebellar ataxia 16
Species: Homo sapiens
Database: GenCC gene-disease validity submissions
Identifier: MONDO:0014339

Genes (1):
- STUB1 (STIP1 homology and U-box containing protein 1): strong (autosomal recessive, Ambry Genetics); strong (autosomal recessive, Labcorp Genetics (formerly Invitae)) PMID:24113144 PMID:24312598; supportive (autosomal recessive, Orphanet) PMID:24113144 PMID:24312598; strong (autosomal recessive, PanelApp Australia) PMID:24742043 PMID:25258038
